Organism: Homo sapiens
Source: MSigDB 2026.2.Hs, GO biological process

Members (1427):
VSIR, MIR125B1, VWC2, DIP2B, PRKDC, ZDHHC21, LPL, NSUN2, METTL3, IGF2, SEMA6D, BLTP1, APOB, LEO1, SMARCD1, MIR106A, NANOG, RLIM, GDF6, SEMA5A, H4C1, PTGS2, RORB, BMP4, HEYL,
WNT2, ZBTB16, NUMA1, PROC, NLGN1, S100A10, MEGF8, SH3RF1, MYF5, JUP, PRAMEF19, LOXL2, BCL6B, RUNX3, ABCC8, SOX3, PAX8, EPO, FBXW7, TRAK2, RORA, YTHDF2, VIM, HSPA1A, ZNF683,
MALT1, RREB1, FFAR4, IL7R, CEBPD, PTBP1, MIR145, SUCO, LAMB1, POU4F2, PRAMEF6, RB1, INS, HLA-DRA, GFAP, MIR133B, KLF13, ABCG1, WNT5A, LIG4, MIR342, TCF3, DDIT3, VNN1, GJA1,
BMP5, SORL1, CHD3, ACVR1B, MIR138-1, ANKRD26, GSK3A, PA2G4, SLIT2, PTBP3, TENT5C, HIF1A, BIRC2, CD69, L1CAM, DSPP, GPRASP3, LIMK1, GNB3, GREM1, BMPR1B, ALK, DDR2, CD2, BMP2,
GLIPR2, CX3CL1, PITX3, MIR199B, TCF23, DHX36, PRKACA, CD80, TRIB1, GOLGA4, NUMB, TNFSF9, BMP10, PTGER1, IL17D, SPRED1, CYP26B1, TGFB1, EIF2AK4, METRNL, FBN1, NR6A1, QKI, BMPR2, PSMB2,
TBX3, TRAF6, RMP64, NFATC3, SMAD7, CCN2, IL17RD, DUSP18, DDRGK1, EDN3, TMEM131L, TAL1, SLC45A3, PTPRQ, COL1A1, ZNF365, SLC30A1, TRPC5, ERRFI1, PRAMEF1, BCAT2, PRKX, GLI1, MSR1, RPTOR,
LTA, LIMD1, LGALS9, MIR107, SHH, PRUNE1, MAPK9, PRICKLE1, PRMT1, LRP8, FOXN1, SOX10, MIR483, MIR302A, TMEM53, CAPRIN2, CDK5R1, SMARCB1, TCP11, XKR8, CLEC7A, BCL7C, LTK, MIR27A, SERPINF2,
MAP6, PTPRD, LEP, RGS4, PRKCA, PURB, IL12RB1, NUMBL, NKX6-1, IFNG, SKIC8, LAMA2, CD86, SETD1A, SMAD3, PPARA, RARA, MIR302B, TP53INP1, RHOH, OCIAD1, LRG1, LMO3, ADRA2C, BRD4,
ULK1, FES, JUNB, NEDD9, COPS3, SRSF6, IGFBP3, MTA1, FRZB, KIT, ARNT, MIR495, NCKAP1L, H4C15, TM4SF19, TNFRSF1B, GAS6, CRIM1, L3MBTL1, H4C16, OSM, GCM1, AKAP6, LHX2, SPI1,
CLCN2, TRPS1, CCN5, GDPD2, CNTF, KITLG, ADM, CRTAM, SOX2, TWF2, DDX5, PKDCC, EP300, NAPEPLD, XRCC6, MTA3, MIR18A, ANAPC2, DPYSL5, IL2RB, SOX8, IL2RA, SFRP4, SPRY2, MEDAG,
PTPRZ1, TRIM58, MICOS10-NBL1, NEUROG1, SMARCE1, ADGRV1, HOPX, ISG15, NPHP3, N4BP2L2, BRINP3, DMD, KRT15, GLI3, TUNAR, EFNB3, ANKRD27, RGS14, ERFE, SEMA4D, MCRIP1, NCOA3, FGF20, SMARCD2, PDGFRA,
CEACAM1, SPRR5, VEGFA, DBN1, PSMB4, BMP7, CD24, SMARCC1, PCID2, PCM1, TSPO, FGF13, IFNB1, MIR448, MARK1, ABCA5, LMOD3, GATAD2A, EFEMP1, E2F1, EFNA1, PTK2, GDF5, OPALIN, ASXL1,
HOXA9, CUX2, GSK3B, PRTG, SUZ12, OLFM2, PROX1, MIR137, MIR17, MIR675, FBXO5, HES6, PHF10, PLA2G5, MAFG, DUSP10, HELT, ACTB, BCL9L, SPINK5, IMPACT, TWIST1, CTH, ASB4, SIRT1,
KRT36, PRAMEF11, CXCL12, PRELID1, GATA3, IL7, HES1, H4C5, PTH, SEMA7A, RECK, NTRK2, ING5, KLF7, MSX1, TCF15, GPS2, DISC1, ASCL1, MIR424, CDK6, IFNA2, UQCC2, CCL19, PRAMEF5,
BTG1, EDNRB, DNMT1, TGM2, CCR1, ITGB3, MIR222, ERBIN, EPHB2, ARRB2, NR1H3, PSMB9, PSMA3, STAT3, SINHCAF, ALOX15B, ADIPOR1, TESC, CDKL3, IL2RG, MACROH2A2, GDI1, PRAMEF33, OLFM1, PARP1,
TTBK1, MYF6, TNFRSF21, ALX1, TMEM176B, FEZF2, MIR103A1, AGT, MIR548D1, NCOA1, DRD3, HLA-G, LIF, TRPV4, CHRD, FNIP1, HOXB8, TNFRSF1A, ADNP, AREG, GDF3, THY1, PCK1, MYOG, NGF,
TNFSF18, EVI2B, MIR26A1, ACTL6B, NKAP, CRP, MIR144, CCNT2, F2, IRF7, RBM15, ADD1, ZNF16, MAG, P4HTM, CASZ1, TMEM64, BHLHA15, WNT3A, PDPN, MIR19B1, RFX3, CLPTM1, RANBP3L, MUSTN1,
BMPR1A, FGFR2, RGCC, IHH, MIR379, TRIM32, TBX21, MIR93, SUPT6H, RC3H1, HDAC7, HAX1, PRAMEF7, MIR15B, MIR149, PRAMEF25, AJAP1, MDK, IRF1, MAP3K13, HDAC9, LTBP3, SPEN, NR1D1, KRT14,
MIR150, NBR1, OSR1, ACTL6A, SPOCK2, RHEB, H4C12, REG3G, SOX11, WNT10B, SP7, MIR130A, TENM4, PRAMEF4, AXL, CDK5RAP2, MIR10A, SDCBP, TMEM182, FBXO22, MDM2, NF2, SOX17, SMAD6, SFRP1,
ITCH, NFKB1, HLA-B, METTL14, EEF2K, ARMCX5-GPRASP2, TMEM176A, RIPK1, FZD7, BCL6, RAG1, APCS, FGF2, TLR9, TMSB4X, KLF4, SNW1, GRM5, TENT5A, CDH5, HES3, SERPINE2, SYK, JAK3, SOD2,
FTO, MOSMO, PSMA7, CYP27B1, PAFAH1B1, ANXA1, NME2, MIR214, SPSB3, PRKCZ, PUS7, ENG, PLCB1, TGFB1I1, GFI1B, ZC3H12A, SMAD2, STAT1, LRP4, SHOX2, PRAMEF2, CALCA, KAT2A, BRD7, ZNF703,
REST, TSC22D1, USF3, SFN, CD27, SS18, LEF1, MIR519D, XBP1, COL5A2, ZFHX3, MIXL1, DUSP15, ADIRF, STAT5B, FOXJ2, IFITM1, MIR518B, LGALS1, NRP1, ROBO3, FEZF1, FRS2, ST7, HEY1,
SMYD1, CAMK4, SOCS5, MTCH2, DISP3, TREM2, CDH2, MESP1, TMEM100, MIR205, CCR2, NOTCH2, FSTL3, NKX3-2, EDN1, FUZ, PSMB1, NBL1, PSMA4, PLXNB1, IL6, SEMA6C, SEMA3G, RTN4R, SMAD5,
ATRAID, PLEKHB1, FOXA1, ACIN1, NR1D2, RIPOR2, EPHB1, CREB1, BRINP2, FGFR1, PAEP, TRIB3, HIF1AN, VSTM2A, RBX1, PRKG2, SMYD5, BRPF1, RBBP7, RCOR1, CRB2, CAPN3, PLXNB2, PIN1, MIR200C,
BAMBI, IL18, ABL1, BRD1, ACVR1, MIR24-1, TNFRSF11A, GLI2, WNT4, IL34, SFRP2, TCF7L2, TOMM70, SLIT1, MAP1B, HOXA5, EPHA4, APPBP2, PRKCH, IL12B, CAMK2B, MEAF6, CD46, MIR486-1, PPP2R1A,
HOXA7, PRMT6, EID2B, ID2, PSG9, SULT1E1, H4C3, WEE2, CDK9, DSP, TMPRSS12, DCT, MT3, TNFSF11, TCP11X1, ADAM8, GPR55, KISS1, ZFP36, NF1, MEIS1, CTLA4, SOD1, TCF4, BNC1,
SH3PXD2B, TCF7, MIR21, ZC4H2, TMEM178A, TNFAIP6, DTX1, DCSTAMP, SKIL, SLC6A6, CBFB, AAMDC, SLC7A10, PDCD4, DOCK7, SKI, PDGFB, NRCAM, MIR221, AR, APOLD1, TAOK3, DDX17, KAT7, AGTR1,
LILRB4, IL17A, HMGB1, BRD9, SOX9, PIK3R6, ZBED6, PRMT3, APLF, CSF3, MSTN, HNRNPU, ADRA2B, INHA, MIR29B1, ATOH8, CDKL5, VCL, KHDC3L, SGPP1, BCL7B, SH3GL3, MCF2, ADAMTS12, B2M,
H4C14, NEURL1, MIR30B, ZMIZ1, ZFP36L1, GDF10, RBBP4, WDFY2, NKX2-1, PLXND1, MIR20B, CERS2, TGFB2, HDAC1, HOXB4, WNT7B, MIR206, ROCK2, PAX2, IPO7, HDAC2, SPRY1, TYROBP, ARID1B, SMAD4,
OPA1, EPHA7, CR1, BHLHE40, ZFPM2, DLK2, PRDM16, FGF23, AMBRA1, EHMT1, PSMA1, ATF4, SERPINE1, RUNX1, CUX1, PRMT5, GATA1, TSKU, ARID1A, TBX5, RAB7B, LHX1, KDF1, TRIM6, EIF6,
SOX4, EFNB2, INSM1, POU4F1, CD4, NRG1, H4C9, SIN3A, PRAMEF8, UCMA, OR10J5, RASGRP1, TFE3, G6PD, ZEB2, CALR, H4C6, IL4, MIR208A, CDK5RAP1, YWHAG, PITHD1, SOX5, SPP1, SMARCA4,
MAD2L2, SOCS1, RAB21, SIRT2, TRPV2, MMD2, HOOK3, CORO1C, CDH1, LDLRAD4, CEBPB, FXR1, LRRK2, BMP8B, SRA1, PPP1R13L, CTR9, SUFU, ZAP70, IL6R, PNP, CFL1, BIN1, PSMA6, DAAM2,
ISLR2, CNR2, EIF2AK2, RRAS, RIOX1, SIRT6, OBSL1, VASN, NLRP3, MIR181A2, H4C4, ZNF219, KDM1A, OXTR, MYB, CSRP3, GRN, LILRB3, NOCT, RHOB, DNAI3, CDK5RAP3, RGS2, WNT3, AKIRIN2,
DAG1, ETS1, CAV3, METRN, DSG1, RPS19, PAX4, ATOH1, PSMB8, MIR204, NFE2L1, CTDP1, PTCH1, ESRRB, BICRA, CUL7, FOXO4, MYSM1, LRP5, MIR100, IL1RAPL1, REG3A, THPO, NPPC, MCUB,
PTGR3, PSMB10, SNAI2, MAPRE3, SOX6, AKIRIN1, IL13RA1, IL5, BLOC1S5, ASXL2, CITED1, TESPA1, PAF1, ATG7, TNF, MIR210, HDAC4, MYOCD, MECP2, JAG1, CCN6, BAIAP2, CAPRIN1, VHL, FOXO3,
FBN2, PPARD, CX3CR1, IKZF3, AKT1, HOXD3, RORC, IFNL1, DPF2, GDPD5, PPP1CC, ULK2, IDH2, AGER, RAG2, GPR137B, PDCD2, RNF6, TMEM98, IGDCC4, ZBTB1, RPS6KA3, RPL3L, MEN1, SHTN1,
CCN4, ARID2, PCP4, JAK2, DYNLT1, ZNF385A, ALOX5, VEGFC, SLAMF8, OPRM1, LRP3, FBXW8, KCTD11, STAT5A, PLAG1, TGFBR1, GDF7, OVOL2, LILRB1, MIR181C, WDR62, PAK1, MACROH2A1, TRIO, MEGF10,
FZD1, ADGRA2, ANKRD54, CUL2, KLK6, MIR202, IL23A, SMOC1, GPR137, S1PR3, EGFR, TP63, PROM1, KAT6A, WFDC2, PLXNB3, CD36, RC3H2, EXTL3, LAG3, CDS1, WWTR1, ANKRD2, IRF4, CD74,
FOXJ1, MYC, TBC1D24, SIX3, POR, LAMA1, TCP11X2, BATF, MIR140, ZEB1, FERMT2, PLXNC1, PKP1, TIAM1, NID1, ZC3H8, CARM1, ZNF335, GATA5, NOG, STAU2, RPS6KA1, HAP1, RFLNA, PTEN,
PER2, SOSTDC1, MAP3K5, PPP2CA, TNXB, ABCA12, CCL11, MAP2, NOS1, WNT1, ROBO2, EMP2, USH2A, MME, HES2, ZBTB7B, FANCA, RUFY3, MBOAT2, MEF2C, YWHAH, MTOR, MIR181B1, CAV1, PRAME,
DSG2, SS18L1, SNAI1, HLA-DRB1, CLOCK, TLR4, RUNX1T1, NFAM1, ZNF268, S1PR2, BCL7A, H4C2, SRF, ACVR2A, DPF3, PTPRS, PPARGC1B, NFE2L2, DLX2, HPN, TBX1, NFKBIA, ABCB10, BMAL1, KISS1R,
TCTA, TRIB2, LBH, ASCL2, BLOC1S6, SIK1, F11R, CMKLR1, PPP3CA, HOXA11, TMEM119, MED1, NUDT21, DLL1, ZFPM1, SLC4A11, CHD5, GCNT2, MYOD1, RAB37, WNT9A, MIR590, INHBA, FOXE3, CHODL,
ACVRL1, ACTN3, MMP9, PRAMEF9, YAP1, EZH2, KCNK18, IL2, KAT6B, BGLAP, FZD4, BOC, ABCA1, VDR, KLHL25, KLHL41, TRIM16, TFAP2A, MIR99B, HEY2, TAF8, DAB2IP, SMARCC2, MAPT, PRAMEF27,
PRAMEF14, SOX13, HGF, MIR200B, INPP5D, SIX1, DICER1, HES5, RAP1GAP, MIMS2, FCRL3, ELL3, NFKBIZ, MIR185, SDHAF2, PRAMEF10, TOX, SART1, TWIST2, HSPA1B, CAMK1, MIR34A, NAP1L1, ARHGAP4, CNOT4,
AP3B1, TLR3, MIR18B, SMARCD3, IL13, MIR130B, IL36B, MBD3, VEZF1, GPC1, ARHGEF2, CTNNBIP1, MIR372, HSF1, MTA2, IL23R, MIR499A, BTC, IL1B, MBD1, MIR199A1, GLUL, FOXC1, NOTCH1, FGF9,
LAMC1, CSF1, DKK1, FOXM1, MIR146A, PSMB3, H4C13, ID3, PLA2G3, FGF8, KAT5, CARTPT, RHOA, TNFSF4, APPL2, HSPA9, PF4, MTURN, LRRC8A, MIR9-1, MIR98, CIB1, IL4R, MYLK3, ADAM7,
BRPF3, MEIS2, CREBL2, NFATC1, CASP8, COL5A1, NREP, BICRAL, FLCN, PRAMEF17, CHD4, MIR203A, CD34, RELN, PIAS1, DMPK, PSMA5, RAP1A, RBM24, BRD2, H4C8, PLA2G10, CHADL, ZNF488, LOXL3,
ZHX3, FNDC5, BHLHE41, AMIGO1, CNTFR, ENPP1, GHR, GATAD2B, LILRB2, LYN, HLTF, NTN1, FOXA2, NEUROD4, ROBO1, CBX4, PRAMEF15, AQP3, TBX20, SLC7A5, SPRED2, MYRF, ADCY10, SPINT1, MAPK11,
PPARG, PIEZO1, ZNF750, NACA, TRIM11, TNR, CLCF1, IKBKB, MAML1, UCN2, MAFF, BBS12, SHOC2, OCSTAMP, BAD, FBXO11, RHEX, CLDN5, DAB2, GDNF, SMARCA2, PLA2G2A, DIXDC1, PBRM1, IL10,
HDAC5, RUNX2, FOXP1, GORASP1, PRXL2A, FADS1, TRIM46, PRAMEF12, DRD2, MIR19A, CDC73, NELFB, NPTN, CDK1, SIX2, SLC6A4, PTPN2, TGFB3, FLOT2, PIM1, PRAMEF26, NEUROG3, CPNE1, BEND6, SYT4,
BDNF, ZFP36L2, PRAMEF20, RIN2, RNF10, CEACAM5, CCN1, MAFB, KRT84, NEUROD1, SHANK3, GDF2, NFKBID, SYAP1, RASSF10, GPR65, ETV4, MIR142, NR5A2, MIR573, RGMA, RBPMS2, NFATC2, CCDC85B, PARP6,
LDB1, SMURF1, EEIG1, TERT, KDR, ILK, MIR511, HSP90AB1, FXR2, SOX12, NPNT, ROCK1, MIR1-1, MMD, SCIN, PRKCI, BRINP1, IL6ST, PAX6, BTK, KAT8, MIR133A1, FOXP3, LAMB2, IL4I1,
MIR320A, LRP2, RBM4, SLC4A2, HEMGN, RTN4, TFAP2B, MIR22, GDF11, PRKD1, MEST, ZNF800, NEUROD2, MMP14, TCFL5, PRAMEF18, CXCR4, PRDM1, IGF1, BMP6, PSMA2, GATA2, CNTN4, DLX1, EGR2,
TRPM4, EPHA3, DLK1, MIR20A, BCL11A, CCN3, KIAA0319, DPF1, PTN, GPER1, IL27, PTHLH, EFNA5, CLEC12A, ZFYVE27, MIR3648-1, MPL, LRRC17, CDKN2A, RCAN1, NEGR1, EREG, IQCB1, SOX1, RAPGEF2,
ADIPOQ, FMR1, MIR128-1, NR1H2, H4C11, FZD3, HMGB2, UBASH3B, TGFBR2, ACVR2B, LTF, PKP2, AXIN2, ZBED2, CTNNB1, SLITRK1, NRDC, MAPK14, NOTCH4, HCLS1, CCL3, SPRED3, NKX2-5, MIR223, ISLR,
DSCAM, ITGAV, PRAMEF13, APP, FADD, SIGLEC15, ESRP1, IL20, TRIP4, MAPK12, PRAMEF22, EFEMP2, ECT2, WNT7A, KIF14, ZNHIT1, FCGR2B, PTPN11, ADAMTS7, SCUBE3, PTK2B, OVOL3, LDLR, NELL1, ZNF675,
RARRES2, RAF1, SULT2B1, TRAK1, ANP32B, CETP, SIX4, DCC, CSF2, STAC2, S100B, ADIG, TTPA, C1QC, MACF1, SERPINF1, TP73, ISL1, ANKLE1, YY1, FAXDC2, ANXA2, MIR27B, HES7, ATP11A,
RFLNB, FOXO1

Gene set: GOBP_REGULATION_OF_CELL_DIFFERENTIATION
regulation of cell differentiation
Exact source: GO:0045595
